Organism: Homo sapiens
Source: miEAA, NPInter mature

microRNAs (3):
- hsa-miR-132-3p
- hsa-miR-144-3p
- hsa-miR-212-5p

microRNA set: LSG1
